Cell type: Myoblasts
Species: Mus musculus
Database: PanglaoDB
Organ: Skeletal muscle
Germ layer: Mesoderm

Canonical markers (29):
Six1, Musk, Des, Myd88, Tbx3, Ttn, Stk40, Egfr, Cxcl1, Myf5, Cdh15, Pdzrn3, Fgfr4, Ache, Adam12, Myod1, Pax7, Pax3, Tnfrsf12a, Myog, Ngf, Lif, Myf6, Braf, Igf2,
Flnc, Zbtb16, Ccl2, Angpt2

Other markers (4):
- Tpm2 (tropomyosin 2, beta)
- Eno3 (enolase 3, beta muscle)
- Capn1 (calpain 1)
- Arl4d (ADP-ribosylation factor-like 4D)
